# cellular response to raffinose (GO:0097403)

Organism: Mus musculus
Source: miEAA, GO Annotations indirect mature

microRNAs (4):
- mmu-miR-338-3p
- mmu-miR-5107-5p
- mmu-miR-150-5p
- mmu-miR-30e-5p
